Organism: Rattus norvegicus
Source: Alliance of Genome Resources disease annotations
Evidence codes: IEA electronic annotation

Associated genes (1):
- Kcnj11 (potassium inwardly-rectifying channel, subfamily J, member 11): implicated via orthology, IEA based on KCNJ11 (Hsa)

Disease: familial hyperinsulinemic hypoglycemia 2
A hyperinsulinemic hypoglycemia characterized by autosomal recessive inheritance of severe hyperinsulinemic hypoglycemia that is resistant to diazoxide treatment that has material basis in mutation in the KCNJ11 gene on chromosome 11p15.1.
Identifier: DOID:0070218
Synonyms: autosomal recessive hyperinsulinemic hypoglycemia due to Kir6.2 deficiency; HHF2
Parent terms: is a autosomal dominant disease; is a autosomal recessive disease; is a hyperinsulinemic hypoglycemia
